# PC(16:0/18:3(9Z,12Z,15Z))

Organism: Homo sapiens
Source: Harmonizome dataset HMDB Metabolites of Enzymes
Set type: metabolite
Association: protein-metabolite associations by manual literature curation
Measurement: association by literature curation

Genes (77):
- ABCB4 (ATP binding cassette subfamily B member 4)
- APOA5 (apolipoprotein A5)
- ARFGAP1 (ARF GTPase activating protein 1)
- ATP10A (ATPase phospholipid transporting 10A (putative))
- ATP10B (ATPase phospholipid transporting 10B (putative))
- ATP10D (ATPase phospholipid transporting 10D (putative))
- ATP11A (ATPase phospholipid transporting 11A)
- ATP11B (ATPase phospholipid transporting 11B (putative))
- ATP11C (ATPase phospholipid transporting 11C (ATP11C blood group))
- ATP8A1 (ATPase phospholipid transporting 8A1)
- ATP8A2 (ATPase phospholipid transporting 8A2)
- ATP8B1 (ATPase phospholipid transporting 8B1)
- ATP8B2 (ATPase phospholipid transporting 8B2)
- ATP8B3 (ATPase phospholipid transporting 8B3)
- ATP8B4 (ATPase phospholipid transporting 8B4 (putative))
- ATP9A (ATPase phospholipid transporting 9A)
- BDH1 (3-hydroxybutyrate dehydrogenase 1)
- CEPT1 (choline/ethanolamine phosphotransferase 1)
- CHKA (choline kinase alpha)
- CHPT1 (choline phosphotransferase 1)
- CLC (Charcot-Leyden crystal galectin)
- LCAT (lecithin-cholesterol acyltransferase)
- LPCAT1 (lysophosphatidylcholine acyltransferase 1)
- LPCAT2 (lysophosphatidylcholine acyltransferase 2)
- LPCAT3 (lysophosphatidylcholine acyltransferase 3)
- LRAT (lecithin retinol acyltransferase)
- LYPLA1 (lysophospholipase 1)
- LYPLA2 (lysophospholipase 2)
- MOGAT2 (monoacylglycerol O-acyltransferase 2)
- PCTP (phosphatidylcholine transfer protein)
- PCYT1A (phosphate cytidylyltransferase 1A, choline)
- PCYT1B (phosphate cytidylyltransferase 1B, choline)
- PEBP1 (phosphatidylethanolamine binding protein 1)
- PEBP4 (phosphatidylethanolamine binding protein 4)
- PEMT (phosphatidylethanolamine N-methyltransferase)
- PITPNA (phosphatidylinositol transfer protein alpha)
- PITPNB (phosphatidylinositol transfer protein beta)
- PITPNM1 (phosphatidylinositol transfer protein membrane associated 1)
- PITPNM2 (phosphatidylinositol transfer protein membrane associated 2)
- PITPNM3 (PITPNM family member 3)
- PLA2G10 (phospholipase A2 group X)
- PLA2G12A (phospholipase A2 group XIIA)
- PLA2G12B (phospholipase A2 group XIIB)
- PLA2G15 (phospholipase A2 group XV)
- PLA2G1B (phospholipase A2 group IB)
- PLA2G2A (phospholipase A2 group IIA)
- PLA2G2C (phospholipase A2 group IIC)
- PLA2G2D (phospholipase A2 group IID)
- PLA2G2E (phospholipase A2 group IIE)
- PLA2G2F (phospholipase A2 group IIF)
- PLA2G3 (phospholipase A2 group III)
- PLA2G4A (phospholipase A2 group IVA)
- PLA2G4B (phospholipase A2 group IVB)
- PLA2G4C (phospholipase A2 group IVC)
- PLA2G4D (phospholipase A2 group IVD)
- PLA2G4E (phospholipase A2 group IVE)
- PLA2G4F (phospholipase A2 group IVF)
- PLA2G5 (phospholipase A2 group V)
- PLA2G6 (phospholipase A2 group VI)
- PLB1 (phospholipase B1)
- PLCD3 (phospholipase C delta 3)
- PLD1 (phospholipase D1)
- PLD2 (phospholipase D2)
- PLD3 (phospholipase D family member 3)
- PLD4 (phospholipase D family member 4)
- PLD6 (phospholipase D family member 6)
- PLSCR1 (phospholipid scramblase 1)
- PLSCR2 (phospholipid scramblase 2)
- PLSCR3 (phospholipid scramblase 3)
- PLSCR4 (phospholipid scramblase 4)
- PLSCR5 (phospholipid scramblase family member 5)
- PLTP (phospholipid transfer protein)
- PNPLA6 (patatin like domain 6, lysophospholipase)
- PTDSS1 (phosphatidylserine synthase 1)
- SCGB1A1 (secretoglobin family 1A member 1)
- SGMS1 (sphingomyelin synthase 1)
- SGMS2 (sphingomyelin synthase 2)

Link: http://www.hmdb.ca/metabolites/HMDB07975
